# negative regulation of cell population proliferation

Organism: Xenopus laevis
Source: Gene Ontology annotations
Aspect: biological process
Evidence codes: IDA direct assay; IEA electronic annotation; IMP mutant phenotype; ISS sequence or structural similarity

Any process that stops, prevents or reduces the rate or extent of cell proliferation.

Genes annotated directly (4):
- apc.L (adenomatous polyposis coli L homeolog): acts upstream of or within, ISS; IEA
- pten.L (phosphatase and tensin homolog L homeolog): acts upstream of or within, IEA; ISS
- foxg1.L (forkhead box G1 L homeolog): acts upstream of or within, IMP PMID:10683182
- sox17a.L (SRY-box 17 alpha L homeolog): acts upstream of or within, IDA PMID:17875931

Genes annotated directly: acts upstream of or within, ISS (9):
- btg1.S (B-cell translocation gene 1, anti-proliferative S homeolog)
- cnot7.S (CCR4-NOT transcription complex subunit 7 S homeolog)
- pds5b.L (PDS5 cohesin associated factor B L homeolog)
- pds5b.S (PDS5 cohesin associated factor B S homeolog)
- sh3bp4.L (SH3-domain binding protein 4 L homeolog)
- sh3bp4.S (SH3-domain binding protein 4 S homeolog)
- smyd2.L (SET and MYND domain containing 2 L homeolog)
- smyd2.S (SET and MYND domain containing 2 S homeolog)
- tfap2b.L (transcription factor AP-2 beta L homeolog)

Genes annotated directly: acts upstream of or within, IEA (12):
apc.S bmp7.L bmp7.S bmpr2.S ctnnbip1.L ctnnbip1.S dlec1.L pten.S rb1cc1.L rb1cc1.S tmem127.L tmem127.S

Further genes annotated to more specific terms (7):
- rnf10.S (ring finger protein 10 S homeolog)
- flcn.S (folliculin S homeolog)
- mturn.S (maturin, neural progenitor differentiation regulator homolog (Xenopus) S homeolog)
- pak3.L (p21 protein (Cdc42/Rac)-activated kinase 3 L homeolog)
- vsig4.L (V-set and immunoglobulin domain containing 4 L homeolog)
- ptgir.L (prostaglandin I2 receptor L homeolog)
- ptgir.S (prostaglandin I2 receptor S homeolog)

Identifier: GO:0008285
Synonyms: down regulation of cell proliferation; down-regulation of cell proliferation; downregulation of cell proliferation
Parent terms: is a regulation of cell population proliferation; is a negative regulation of cellular process
Regulates: negatively regulates cell population proliferation
Child terms with annotated genes: negative regulation of smooth muscle cell proliferation (2); negative regulation of glial cell proliferation (1); negative regulation of leukocyte proliferation (1); negative regulation of cell proliferation involved in kidney development (1); negative regulation of neural precursor cell proliferation (2)
